Factor: HP1b (Heterochromatin Protein 1b)
Species: Drosophila melanogaster
Database: ChIP-Atlas target genes
Method: ChIP-seq peaks within 1 kb of the transcription start site, averaged over public experiments; at most 1,000 genes are listed

Genes ranked by mean peak score (1000):
ORY Polr2H CG11247 Rme-8 sowah Taf7 EMC1 ben barc Aef1 mi RabX1 vir Ice1 CG9467 CG8526 Spt3 DCAF12 KLHL18 GCC185 Epg5 mRpS10 CG34316 Art3 CG6073
CG34130 l(2)gd1 Reps hid Vps36 Liprin-beta MED7 Cap-H2 brm Arl1 garz CG8841 mbc Nup98-96 alien Try29F CG18661 Smg5 Ance CG14100 Unc50 CG8043 CG11755 Sfmbt CG5439
CG43925 CG31683 CG18858 TppII ND-MWFE CG31612 CG31687 yem Ctl2 Tcs5 CHMP2B gb CG5815 r2d2 Herp Vps33B Fur1 UbcE2M Dhps ERR Atg18a l(2)k09848 CG7849 PIG-F Lon
Nhe3 CG1965 CG1105 Nmda1 AspRS NUCB1 Cdc23 Mms19 Kat60 CG17698 Tim10 Ppcdc CG42497 CG42496 CG1907 pds5 Mppe GluProRS AP-1sigma ZnT49B CG8778 CG3009 CG10628 Dus3 Pex16
Pex14 Mtl CG5611 CG7632 CG11309 alpha-Man-Ib Pdhb CtsB amrt ttm50 CG2712 Rnp4F Mcm3 CG2004 CG1785 RapGAP1 E(z) Cnep1r2 oxt CG13807 Sms INPP5E eIF3c CCHa1-R CG32939
CG18542 Rab39 Pdp CG31145 IKKbeta CG5013 Pex10 CG12099 Bub1 Nin SCCRO4 Pex23 Sec23 MTA1-like ninaG Sptz mtgo unc CG15445 rdog p24-2 Unc-115b CG5916 Mic26-27 RhoGAP71E
CG7656 Ing5 CG7099 RNaseZ CG12909 Sox14 CG15118 CG15111 PTPMT1 Hrd3 Best1 ana3 CG8839 how SLIRP2 Mkk4 NiPp1 CG6805 fu CG6659 CG1582 CG15208 Atg13 pad SF2
elm MED27 klar BORCS6 gdl-ORF39 gdl Z600 CG7841 Rs1 CG30373 Dpm3 CG12096 Bap60 fmt CG7376 Sin1 CG17385 Dpit47 Adf1 CG9215 CG8097 MagR CG12379 CG3744 CG31381
CG11089 ph-d Elp5 CG1275 Taf8 Mvb12 eca qm Ssl1 Srp19 Chro CG14834 ebi AP-2alpha asrij YME1L CG11857 Mtch Mkp CG34140 wmd levy CG10555 PIG-U CG13097
Pss Nubp2 l(3)04053 CG7369 U4-U6-60K CG7564 CG10139 CG9044 Coa8 CG14818 par-6 CG8188 U2af50 PIG-Q Incenp Br140 sud1 PIG-S CG11168 ssp2 Nxf3 Meics RabGGTa pre-mod(mdg4)-Y pre-mod(mdg4)-X
pre-mod(mdg4)-W pre-mod(mdg4)-V pre-mod(mdg4)-U pre-mod(mdg4)-E pre-mod(mdg4)-C pre-mod(mdg4)-AE pre-mod(mdg4)-AD pre-mod(mdg4)-AB Ric Asph msl-1 CG10336 rut RtGEF La Tnpo-SR Snapin HemK2 Hil CG9945 mthl2 TM9SF3 msps prod spas
Miro Bulli CG10147 CROT CG12877 Fibp Deaf1 Idh3g CG4743 zpg Rexo5 Plap CG31922 Zip99C CG34133 CG17065 Ptpa CG9662 CG15412 mRpL11 HtrA2 CG12093 Atg2 eRF1 Rbbp5
CG7707 Afg3l2 VhaPPA1-1 SMC5 CRIF CG9663 Klp31E CG5355 CG30349 CCT8 Hibch Atg4b mRpL39 Prosbeta2 LeuRS-m Dhc64C NSD BOD1 glo Tmem18 DUBAI COX5A CG33170 TER94 mRpS26
Polr2J CG15141 CG13698 RpL26 CG3902 CG4707 CG42361 CG42360 Piezo Acbp1 CG15107 Boot Sqor CG5757 CG5098 Slik Rpn8 rumi Usp12-46 CG7029 kay CG8372 CG8360 CG8353 chn
stai CG9175 XNP CG5116 CG42488 Papss Vha68-1 mTor ms(3)K81 Rb97D CG5500 mbl PpD3 CG34409 CG12948 Cp190 CG4338 PIG-C Dpm2 CG12016 Rnb Drice ear CG6276 CG44040
mRpS23 CenG1A CG33169 XRCC1 Lap1 CG3309 Agps cu CG18577 CG8578 ArgRS RhoGAP68F ND-SGDH Ppt1 Ogg1 Glo1 mRpL24 betaggt-I RanGAP Hs2st RhoBTB Ide Src64B HDAC1 NELF-B
CG12155 beta'COP CG9302 Ttc19 Acn step CG1416 Hph flr CG10222 tweek osi CG15025 rno mri bigmax Hmu DCTN1-p150 CG8833 CG3430 CG13775 Cpsf160 Asx CG4741 Adck1
RpL35 Rab18 CG8155 Arf6 tun CG8249 mei-S332 Vrp1 CG1764 CG1622 Ten-m Chd1 Bem46 Lpt CG5339 Oatp30B SMC2 Ercc1 Hr96 EMC6 M6 Glg1 pes CG33230 CG13926
ABCB7 Xe7 Atg17 mRpL37 Rbp1 cmet cana Cul5 Bicra Sf3b1 Nle ATbp tamo Zfrp8 Vps2 Exo84 mxt CG11927 AnxB10 Ino80 Aptx tst CG10208 bin3 SAK
Cdk12 scny CAP wda Pex11c CNBP CG9849 Glyp M1BP CG8202 CG31021 CG2246 CG11790 spg Apc CG13631 drpr yki Gpat4 CG9338 Pfas Sac1 Psf1 CG32318 Stt3B
CG11839 CG8892 CG34126 ix CG12384 su(Hw) Polr2I prd1 HisCl1 sut1 slv numb Pgant3 CG4942 CG4911 mu2 Cnb SmD1 Ptp69D IntS4 jigr1 Fdx2 CG15012 Septin4 CG4678
Enoph CG1635 CG31523 Gdap2 Wdr33 CG2182 sturkopf Herc4 dup SRPK RpL32 CG7943 TAF1C-like MESK2 net Dyrk2 Cyp6u1 Ufsp1 Gapdh2 CG43658 Zif CG9727 CG10949 Arpc2 frc
Coq4 CG32176 mrn CG12301 Srp14 EloB CG12581 PAN3 Uba2 Cds disp ECSIT Shrm Idh3a CoRest CG10098 Alh psidin PIG-L mRpS17 Nop60B Prp5 CG12608 Hacl Coq7
retm frj tea CG1513 kud Zcchc7 CG32161 Msp300 VhaM9.7-b COX8 SLC5A11 CG8419 Gyg CG44245 Cul3 trem HIPP1 idc CG3634 Fer2LCH Fer1HCH CG7879 Tmep aos CG18549
sm mAcon1 CG43346 CG43345 Snap29 CG5554 side-VII Pnn PNPase Gprk2 lqfR CG13850 RpS23 gish RagA-B CG11970 CG9705 mus302 pyx CG33229 orb Cdc16 MICAL-like CG11267 CG4497
Pyroxd1 CG10747 slim Ttd14 Mettl2 Pdrg1 Pal1 Mef2 Bgb CG42724 CG10286 Naus schlank Spt6 l(3)76BDm asf1 Prtl99C CG42592 Atg16 CG2100 CG1236 Neurl4 CG9641 CG6833 CG3165
vsg SH3PX1 Prosalpha7 CG1671 tefu Hsc70-4 Su(H) CIAPIN1 melt Hydr1 Hrb87F CG18659 B52 Cap-D2 Bub3 unc-5 Su(var)2-HP2 Sec61beta Gyf Rpt3 CG11122 l(2)k01209 cnk bmm Tdrd3
Sfxn1-3 CG15098 CG15083 bcd SIDL CG12241 Swip-1 EMC5 CG42271 Sec3 COX7B CAH3 CG32137 clu CG8441 mip130 Tpr2 Rbcn-3B Edem1 GstE13 CG9062 CG13220 CG9948 CG10077 ND-51
CG13994 CG6962 CG31368 l(3)73Ah CG32163 Ugt316A1 Sfxn2 CG32452 ArfGAP3 Eogt Mkp3 WRNexo Nup43 Sec8 Sec61alpha Sec13 Mcm5 Daxx Art1 ATPsynCF6 CG7639 CG1407 CG12129 scat FucTB
Ube4B CG10274 Sirt2 CG4360 Tsp42Ee Tsp42Ed Lpin Kmn2 CG2698 Girdin MnM ThrRS Patsas Atpalpha P5CDh1 pen-2 Ote CG9992 CG4239 nudC CG9674 Tl jvl eff Hsc70-5
CG8531 sea CG33096 CG33095 CG14903 Drat Rip11 Nup35 RpS4 Mob2 CG7394 RagC-D wcy CG4949 px Nuak CG5846 CG4658 CG17294 CG13390 elav nrv1 chm pix Srp68
CG7518 CG44194 CG17327 sbb Nf-YA Srg3 Bet3 Kpc1 CG42542 Art4 Tfb5 SelT CG31917 abs IleRS Hem CG14641 cal1 Vps50 PIG-A l(3)80Fg dlp RecQ5 l(2)37Cd l(2)37Cb
Sf3b3 CG42553 Son Kap-alpha3 RnrS CG34231 CG32772 CG13784 CG7115 alphaCOP CG13919 CG7747 Atg9 Roc1a rux MCTS1 for hfw Mur2B CG3740 Gk1 CG13876 Sirt1 DnaJ-H CG14450
CG11367 Trp1 JMJD7 CG10738 fand CG6191 CG45088 Scgbeta CG17202 JTBR CG42676 Hcs HDAC3 CG45100 Pitslre CG4042 eEF1alpha1 ERp60 PI31 CG8507 CG12945 Fbxl4 Dus2 ver Gcn5
Zaf1 CG14711 l(3)psg2 CG15818 CG17834 CG8195 Jwa mxc Larp7 Ndfip Krn CG7484 Rrp40 Eno bys RpS6 Pis Hap40 koko Wdr37 wake fl(2)d CG13339 pyd tsu
Pgm2a alpha-Catr MED19 CG7430 CG16787 Pino Tnpo Sf3b6 CG4496 mRpS22 TBC1D23 CG5003 CG6610 CG13295 RhoGAP19D CG1812 CG8204 Tpc1 CG7728 CG6664 CG8034 Nab2 BRWD3 ash1 Taf6
capt Tango14 atos Sec61gamma CG12237 rdx Pde11 CG15160 gek enok RNF220 CG45049 PCB CG9886 CG34447 ScpX CG17597 CG5515 CstF64 CG31224 spict CG5776 aurA CG3281 CG8128
Naprt CG12118 mdlc PGAP2 Clp CG4390 Cpr Kpc2 hrg CG32243 CG11357 mthl15 me31B eIF2Bbeta Ugalt Fhos Noa36 Hrb98DE CG11248 Als2 sqh Socs36E Spx Rbcn-3A CG6565
Bdp1 CG3061 Topors yata ATPsyngamma larp Vha13 Nup58 rad50 mRpS29 Ire1 Mrm2 mop Crag CG12659 brun CG2614 Rtnl1 CG3356 loco rdgB Grip71 Faf2 Sf3a2 CG42588
cl CG7382 Tbcd CG11723 Su(P) CG4101 mRpL43 CG30183 CG5199 CG8306 SMC1 Hsp68 CG7044 Tbc1d22 wap Usp2 gcl CG8405 CG14767 l(3)07882 SF1 RpS5a Chchd2 sds22 Brf
